# Trigeminal Nerve Injuries

Organism: Rattus norvegicus
Source: Rat Genome Database disease ontology annotations
Evidence codes: IEP expression pattern

Traumatic injuries to the TRIGEMINAL NERVE. It may result in extreme pain, abnormal sensation in the areas the nerve innervates on face, jaw, gums and tongue and can cause difficulties with speech and chewing. It is sometimes associated with various dental treatments.

Genes annotated directly (1):
- Tp53 (tumor protein p53): IEP PMID:22977862

Identifier: DOID:9006864
Synonyms: Cranial Nerve V Injury; Fifth Cranial Nerve Injuries; Fifth Cranial Nerve Injury; Fifth Nerve Trauma; Fifth-Nerve Traumas; Traumatic Fifth-Nerve Palsies
Parent terms: is a trigeminal nerve disease; is a Cranial Nerve Injuries
